# Agranular insular area, dorsal part, layer 5

Organism: Mus musculus (genes given as human orthologs)
Source: Harmonizome dataset Allen Brain Atlas Adult Mouse Brain Tissue Gene Expression Profiles
Set type: tissue
Association: gene-tissue associations by differential expression of gene across tissues
Measurement: gene expression by in situ hybridization

High expression (324):
KIF11, SPPL2C, CCDC116, SEL1L, CASK, UCP1, RAD52, GBP5, ADD1, GPATCH1, KLK5, FAT3, ADAM10, TNNC1, TUBA1B, PSMD8, GFRA2, THY1, PCNX2, HACE1, WSB2, ZBTB18, PPFIA3, EPHB6, TFEC,
NT5C, MRPL38, ADCY2, LRRN4, PADI1, DOCK3, BMP8A, SH3GL3, MYL4, FBXO42, CDH10, LIN7B, OR6F1, PPP1R35, CYB5A, GPR162, KISS1, SIRPA, CXXC5, SCYL3, CACNB1, PRKAR1B, ROCK1, OR1S1, PIP4K2A,
PSMB10, SMYD3, PDIA5, BNIP3, POLR2K, VPS8, GOLGA4, PRSS12, PON3, TM9SF3, WDR4, MTPN, HAAO, BRAP, LY6G5C, TRIM50, TNPO2, GAPDH, SSBP3, RMND5B, PNLIPRP2, CIAO2A, COL4A2, SPACA1, VSTM2B,
FYRD1, SMAP1, SLC25A43, SYNGR4, ALOXE3, SOX18, DUSP3, OR4M1, GASK1A, CYFIP2, SUSD5, BCAS2, WNT11, TYROBP, KAT2A, AP4S1, CCDC175, FGFR1OP2, AP3S1, CLDN14, SCUBE1, PCLO, CDYL2, NDST1, SHISA4,
NDUFC2, LDLRAD4, NPHP4, ADGRL1, CWC25, SLC39A10, FHL2, ACAP3, VMP1, KCTD11, SGTB, ARL8B, ACTN4, ZNF382, CYBA, UTP25, LRRIQ1, AGBL4, HTR2A, NAPA, ATP6V0D1, TCAF1, CEP20, DKKL1, VPS35,
CYRIB, PPP2R2C, PRKAG1, MEP1B, RTN4RL2, EHBP1, ZNF668, AGA, POMK, HTR5A, EID2, TMEM14A, SORBS2, RAB7A, ABI2, SLITRK5, ACVR1B, APOM, DPPA5, CCDC71L, TRPV2, MED26, OXSM, PPP4R2, IL17A,
RAB12, GNB4, NNMT, PRR14, ABCF1, KCNV1, ANKRA2, IL11RA, BRSK2, LIMCH1, C10orf62, TSPAN5, CLEC10A, RNF167, ARHGAP25, TMEFF1, KIAA0319, DISC1, SLC4A11, SDK1, CELA2A, STMN1, HS3ST2, COPS8, SLC35F3,
EIPR1, ZFAND1, MARCHF6, CCKBR, MAN1C1, KLF10, FBXL3, ROBO2, GRM3, DKK2, METTL13, RDH12, SLC25A44, SERINC4, ACKR3, LY6E, DKK3, HGF, PIK3R5, TCF23, CCL21, B4GALT2, TUSC2, SHPK, DCAF17,
MYO18A, TEX10, NTNG2, ROCK2, EVC2, NPAT, PKN1, CTNNA2, ISLR2, ZNF394, CTDP1, KCNT2, POLR2E, PACS1, FLOT1, LASP1, RAP1GDS1, VCPIP1, ATP6V0C, TRIM14, CAP2, ST8SIA5, TTC9B, OR10P1, MON1B,
AP5M1, SATB2, C1orf185, LMBRD2, LRRC57, LKAAEAR1, PIR, SRR, PGBD1, POU5F1, TOMM40, CWC27, PRKCI, MNX1, DDA1, IRF5, ATXN3, RLN1, KRT80, JMJD4, LINS1, MISP, MMP16, MMADHC, BRMS1,
SLC2A6, JAZF1, PHF24, B4GALT6, RECQL4, ACTG1, PLOD2, EVC, ACO1, VDAC1, RNF130, ENO1, MYRIP, SHISA5, EMC2, ECD, ARL16, VOPP1, LOC102723545, GLT8D2, THRB, STX1A, CCL1, GRIPAP1, AHRR,
FUT1, KLHDC1, AGK, C2orf69, MMD, SLC35G6, C12orf71, MICAL1, KIAA1191, PPME1, SCFD2, ST6GALNAC6, YPEL3, MBNL2, DHX16, TMEM95, MAPK11, ERICH6, PLCL2, CDIPT, PHAF1, KHDRBS3, SYNE4, MICU1, ARPC3,
KIAA1217, CLSPN, NOL4, GINS1, SIDT1, ZNF697, IFNB1, GDF1, RUFY4, TSPEAR, CHST1, HOXD13, NMT2, NANOS2, PIK3R1, MYCT1, SF3B5, FBXW9, GJB4, TMEM63C, RBM26, RTN1, PRX, ME3

Low expression (458):
PDE6C PIGH MAPK15 NADK2 PAFAH1B3 MROH7 GLUL OR56A4 NPR1 TESPA1 KRT81 VCL PDE6B PIM3 OR14J1 SLC16A3 ATP11C CFL2 C2 ZNF780A TAOK2 TSPAN6 PBXIP1 SMCO2 ATAD5
OR1J1 TEX36 NAGA ATP1A2 C19orf38 TMEM45B BCAN DAAM2 FSIP1 KLRG2 ELL3 CFD ARFIP1 SELENOV PLA2G7 IGF2 PTGDS TSPAN8 C5 C1orf52 NFKBID CCL25 SRCAP MKRN2OS TMPRSS11F
HEATR6 PACSIN2 SPINK8 TXNRD1 ITGA2 UBN2 DDX55 GFAP DNAH5 BPIFC GJA1 GABRA2 LRRC3C SNTB1 CDC7 INTS9 NINL STPG4 TIE1 DEPDC1 SLC2A1 DNAJB13 SH3TC2 OR13J1 VSIG10
LGSN ZNF726 TEX11 CAT VGLL1 HTR2B ZNF627 UTS2B GPR37L1 WBP2NL IKZF2 OR52L1 TRPM3 VEGFD KLF7 CLN6 DNAH11 SLC29A4 ADAP2 SERINC5 MGP OTOP3 GPR149 ALDOC MANBA
CRYBG1 ST6GALNAC3 SREBF1 RPUSD4 GABARAP CLK1 MXRA8 SELENOP RPS15A ZNF502 EML3 KLF2 KRTDAP DHRS7C JUNB NATD1 TMPRSS12 CGNL1 PELO TIFA CABP4 GBGT1 ARHGEF10 QKI ABAT
RING1 SIL1 SGMS1 TIMP3 CHD7 ZNF566 OSR2 CHTF18 VIM HIGD1A S100A16 ID1 NME8 IGSF10 GJB6 FAM174A MFSD6L ATP5PF FAM184A APPL2 ECI1 IFI35 RASSF4 RCL1 PHLDB2
MAP3K4 SLC38A4 HORMAD1 LGALS2 KCP SPAG8 GPHA2 ANO6 VWCE PRR18 ANKUB1 AQP4 PRRX2 MMEL1 EPAS1 OLIG2 SP1 AMN LOC100132146 FLNA MTM1 CERS2 B3GNT5 NRXN1 MUSTN1
C16orf54 MAP3K21 SPARC MKI67 CLPSL2 CSRP2 CDKL4 CREB3L1 SNCG UQCRFS1 IL7R HMGCS2 LRIG1 CD63 TES COL4A5 DMP1 SERPING1 JUN PCNX4 LGI4 TBX22 COMMD1 TMEM38B BICC1
NR1H3 ACYP1 PADI2 TAS2R16 FN1 PMP22 ADAM21 LHX9 TBC1D16 TMEM17 MMP15 ZBTB14 NDUFS8 LMTK1 SGCG DOCK6 POMC UNC5B BIK PGGHG KLC4 ARHGAP12 GTPBP10 TAS2R41 ZNF567
NID2 SFPQ PIGT SPINT1 ATP13A4 PDE1C SOX6 C2orf81 MMP28 GAST MOGAT1 RAB2B TRIM28 PDXK PACS2 SPINT2 B3GALT4 ATP11A CHRM5 SLC4A4 MATCAP1 ORC3 NOTCH2 LVRN UTP14C
C1QL2 CYP2C8 SUV39H2 RINL RCBTB2 HEMGN ADCY8 PSMB11 TMEM106C SFXN5 LPAR6 MSS51 LCP2 WNT6 GJB1 LYZ TTYH2 TSC22D1 OLIG1 PRPF38B CP LRAT ISYNA1 SERPINB1 RPN2
MAPK3 PSAPL1 TJP3 ECE2 ATP10B GJC3 CYP1B1 OASL WNT8B SPEM2 DLX2 MAGED2 LIMK1 SPO11 JPT2 CEPT1 MIER1 SLC25A10 SPTSSB WFDC9 P2RX6 CYP26B1 CRYGN TEAD1 WNT2B
MSX1 IVD CREBL2 PPP1R10 TFCP2 WDR31 TLR7 NOXRED1 USP40 RGS10 IL10RA MYL9 LAX1 PLEKHG3 C16orf95 CRLF2 BLMH PREX2 APP DLK1 ITPR2 S100A13 MMP14 SHD LMX1B
TNFRSF13C PDGFRB GSDMD TUBE1 TULP4 UPK3B HCN4 CTRC CSRP1 CAV1 VPREB3 RGS16 ADHFE1 ZNF790 PABPC5 TSPAN2 TBKBP1 VSIG1 PARP16 TIMP2 TANC1 SERPIND1 LDHC TTK BLOC1S4
TFCP2L1 TATDN2 GLI2 STMN4 BHLHE23 RERE VWA1 GRB10 DIS3 MLC1 FNBP1 ODF1 GAB1 RAD9B GHR TBX21 GLB1L3 KLK6 KCND3 FANCC TMEM229A MBP ODF2L GNG3 NFYC
STON2 CD69 ZEB1 MFNG PLEKHG2 MED18 SSPOP SORBS3 MPI STX18 NOTCH3 DECR1 MRGPRX4 TRIM38 KNDC1 FREM2 SOX10 TRIM56 CIB3 SLC23A3 FGFR3 RPL14 RRP1B LYRM1 ACBD7
CENPI SAP130 FGF8 FOXO4 NCCRP1 SCNM1 WSB1 MFAP5 ID3 TTC4 GAS2 HTRA2 FBXO41 GLTP MAGEH1 TNS3 HAT1 PRSS42P AGRP NDRG2 LRPPRC MED16 CD3D OR51E1 CLIC4
SLC25A30 KCNN3 FAAP20 IZUMO3 TNS2 RTEL1 GDF11 PRDX1 OR4N5 TMX1 F3 COL1A1 SERPINF1 COPB2 TOMM40L TCF12 KCTD8 NDUFC1 CA2 ELF2 CDH5 TAS2R60 DPYSL3 SNX22 GATM
KIDINS220 IGFBPL1 ATP13A5 NDRG1 SNX19 PHLDA1 CLEC14A POLD4
